Organism: Homo sapiens
Source: Gene Ontology annotations
Aspect: biological process
Evidence codes: IMP mutant phenotype

Genes annotated directly (1):
- SLC25A26 (solute carrier family 25 member 26): acts upstream of, IMP PMID:26522469

Further genes annotated to more specific terms (106):
- ALKBH8 (alkB homolog 8, tRNA methyltransferase)
- ANTKMT (adenine nucleotide translocase lysine methyltransferase)
- ASPSCR1 (ASPSCR1 tether for SLC2A4, UBX domain containing)
- ATPSCKMT (ATP synthase c subunit lysine N-methyltransferase)
- BCDIN3D (BCDIN3 domain containing RNA methyltransferase)
- BUD23 (BUD23 rRNA methyltransferase and ribosome maturation factor)
- CSKMT (citrate synthase lysine methyltransferase)
- DALRD3 (DALR anticodon binding domain containing 3)
- DIMT1 (DIM1 rRNA methyltransferase and ribosome maturation factor)
- EEF2KMT (eukaryotic elongation factor 2 lysine methyltransferase)
- EHMT1 (euchromatic histone lysine methyltransferase 1)
- EHMT2 (euchromatic histone lysine methyltransferase 2)
- EMG1 (EMG1 N1-specific pseudouridine methyltransferase)
- ETF1 (eukaryotic translation termination factor 1)
- FBL (fibrillarin rRNA 2'-O-methyltransferase)
- FBLL1 (fibrillarin like rRNA 2'-O-methyltransferase 1)
- FDXACB1 (ferredoxin-fold anticodon binding domain containing 1)
- FTSJ1 (FtsJ RNA 2'-O-methyltransferase 1)
- FTSJ3 (FtsJ RNA 2'-O-methyltransferase 3)
- GSPT1 (G1 to S phase transition 1)
- GTPBP3 (GTP binding protein 3, mitochondrial)
- HENMT1 (HEN methyltransferase 1)
- HSD17B10 (hydroxysteroid 17-beta dehydrogenase 10)
- KMT5A (lysine methyltransferase 5A)
- LARP7 (La ribonucleoprotein 7, transcriptional regulator)
- LCMT1 (leucine carboxyl methyltransferase 1)
- LCMT2 (leucine carboxyl methyltransferase 2)
- LSM10 (LSM10, U7 small nuclear RNA associated)
- LSM11 (LSM11, U7 small nuclear RNA associated)
- MEPCE (methylphosphate capping enzyme)
- METTL1 (methyltransferase 1, tRNA methylguanosine)
- METTL14 (methyltransferase 14, N6-adenosine-methyltransferase non-catalytic subunit)
- METTL15 (methyltransferase 15, mitochondrial 12S rRNA N4-cytidine)
- METTL15P1 (methyltransferase like 15 pseudogene 1)
- METTL18 (methyltransferase 18, RPL3 N3(tau)-histidine)
- METTL2A (methyltransferase 2A, tRNA N3-cytidine)
- METTL2B (methyltransferase 2B, tRNA N3-cytidine)
- METTL3 (methyltransferase 3, N6-adenosine-methyltransferase complex catalytic subunit)
- METTL5 (methyltransferase 5, N6-adenosine)
- METTL6 (methyltransferase 6, tRNA N3-cytidine)
- METTL8 (methyltransferase 8, tRNA N3-cytidine)
- MRM1 (mitochondrial rRNA methyltransferase 1)
- MRM2 (mitochondrial rRNA methyltransferase 2)
- MRM3 (mitochondrial rRNA methyltransferase 3)
- NDUFAF7 (NADH:ubiquinone oxidoreductase complex assembly factor 7)
- NOP2 (NOP2 nucleolar protein)
- NOP56 (NOP56 ribonucleoprotein)
- NOP58 (NOP58 ribonucleoprotein)
- NSUN2 (NOP2/Sun RNA methyltransferase 2)
- NSUN3 (NOP2/Sun RNA methyltransferase 3)
- NSUN4 (NOP2/Sun RNA methyltransferase 4)
- NSUN5 (NOP2/Sun RNA methyltransferase 5)
- NSUN6 (NOP2/Sun RNA methyltransferase 6)
- NTMT1 (N-terminal Xaa-Pro-Lys N-methyltransferase 1)
- PRDM12 (PR/SET domain 12)
- PRMT5 (protein arginine methyltransferase 5)
- RAB6A (RAB6A, member RAS oncogene family)
- RAMAC (RNA guanine-7 methyltransferase activating subunit)
- RAMACL (RNA guanine-7 methyltransferase activating subunit like)
- RBM15 (RNA binding motif protein 15)
- RBM15B (RNA binding motif protein 15B)
- RNMT (RNA guanine-7 methyltransferase)
- SARS1 (seryl-tRNA synthetase 1)
- SETD2 (SET domain containing 2, histone lysine methyltransferase)
- SETD6 (SET domain containing 6, protein lysine methyltransferase)
- SETD7 (SET domain containing 7, histone lysine methyltransferase)
- SMYD2 (SET and MYND domain containing 2)
- SNRPB (small nuclear ribonucleoprotein polypeptides B and B1)
- SNRPD1 (small nuclear ribonucleoprotein D1 polypeptide)
- SNRPD2 (small nuclear ribonucleoprotein D2 polypeptide)
- SNRPD3 (small nuclear ribonucleoprotein D3 polypeptide)
- SNRPE (small nuclear ribonucleoprotein polypeptide E)
- SNRPF (small nuclear ribonucleoprotein polypeptide F)
- SNRPG (small nuclear ribonucleoprotein polypeptide G)
- SNU13 (small nuclear ribonucleoprotein 13)
- SPOUT1 (SPOUT domain containing methyltransferase 1)
- TARBP1 (tRNA guanosine 2 -O-methyltransferase TARBP1)
- TFB1M (transcription factor B1, mitochondrial)
- TFB2M (transcription factor B2, mitochondrial)
- TGS1 (trimethylguanosine synthase 1)
- THADA (THADA armadillo repeat containing)
- THUMPD2 (THUMP domain 2 tRNA and snRNA guanosine methyltransferase)
- THUMPD3 (THUMP domain 3 tRNA guanosine methyltransferase)
- TRDMT1 (tRNA aspartic acid methyltransferase 1)
- TRMO (tRNA methyltransferase O)
- TRMT1 (tRNA methyltransferase 1)
- TRMT10A (tRNA methyltransferase 10A)
- TRMT10B (tRNA methyltransferase 10B)
- TRMT10C (tRNA methyltransferase 10C, mitochondrial RNase P subunit)
- TRMT11 (tRNA methyltransferase 11)
- TRMT112 (tRNA methyltransferase activator subunit 11-2)
- TRMT13 (tRNA methyltransferase 13)
- TRMT1L (tRNA methyltransferase 1L)
- TRMT44 (tRNA methyltransferase 44 homolog)
- TRMT5 (tRNA methyltransferase 5)
- TRMT6 (tRNA methyltransferase 6 non-catalytic subunit)
- TRMT61A (tRNA methyltransferase 61A)
- TRMT61B (tRNA methyltransferase 61B)
- TRMT9B (tRNA methyltransferase 9B (putative))
- TYW2 (tRNA wybutosine-synthesizing protein 2)
- TYW3 (tRNA-yW synthesizing protein 3 homolog)
- VCP (valosin containing protein)
- VCPKMT (valosin containing protein lysine methyltransferase)
- WDR4 (WDR4 tRNA N7-guanosine methyltransferase non-catalytic subunit)
- WDR6 (WD repeat domain 6)
- ZCCHC4 (zinc finger CCHC-type containing 4)

GO term: macromolecule methylation
The covalent attachment of a methyl residue to one or more monomeric units in a polypeptide, polynucleotide, polysaccharide, or other biological macromolecule.
Identifier: GO:0043414
Parent terms: is a methylation; is a macromolecule modification
Child terms with annotated genes: RNA methylation (83); protein methylation (25)
